Disease: Bietti crystalline corneoretinal dystrophy
Species: Homo sapiens
Database: Alliance of Genome Resources disease annotations
Description: A retinal degeneration that is characterized by crystals in the cornea, shiny deposits on the retina and progressive atrophy of the retina, choriocapillaris and choroid, has material basis in autosomal recessive inheritance of homozygous or compound heterozygous mutation in the CYP4V2 gene on chromosome 4q35.
Identifier: DOID:0050664
Synonyms: BCD; Bietti's crystalline corneoretinal dystrophy; Bietti's crystalline dystrophy; Bietti Crystalline Dystrophy; Bietti Crystalline Retinopathy; Bietti tapetoretinal degeneration with marginal corneal dystrophy
Parent terms: is a corneal dystrophy; is a retinal disease; is a retinal degeneration
Evidence codes: IAGP association of genotype and phenotype; IEA electronic annotation

Associated genes (1):
- CYP4V2 (cytochrome P450 family 4 subfamily V member 2): implicated via orthology, IEA based on Cyp4v3 (Mmu), cyp-31A2 (Cel), cyp-31A3 (Cel) | implicated, IAGP
